microRNA set: stimulatory C-type lectin receptor signaling pathway (GO:0002223)
Species: Homo sapiens
Database: miEAA, GO Annotations indirect mature

microRNAs (570):
hsa-miR-181a-5p, hsa-miR-6127, hsa-miR-6502-3p, hsa-miR-32-3p, hsa-miR-193b-5p, hsa-miR-519c-3p, hsa-miR-34b-3p, hsa-miR-6891-5p, hsa-miR-302b-3p, hsa-miR-4268, hsa-miR-6877-3p, hsa-miR-548d-5p, hsa-miR-3666, hsa-miR-328-5p, hsa-miR-3183, hsa-miR-542-3p, hsa-let-7a-2-3p, hsa-miR-6758-3p, hsa-miR-146a-5p, hsa-miR-548ar-3p, hsa-miR-6812-5p, hsa-miR-500a-3p, hsa-miR-3924, hsa-miR-5694, hsa-miR-7-1-3p,
hsa-miR-6809-3p, hsa-miR-6732-3p, hsa-miR-575, hsa-miR-4516, hsa-miR-16-5p, hsa-miR-519b-3p, hsa-miR-6742-3p, hsa-miR-6876-5p, hsa-miR-383-3p, hsa-miR-338-5p, hsa-miR-6511a-5p, hsa-miR-4499, hsa-miR-548ar-5p, hsa-miR-221-3p, hsa-let-7g-3p, hsa-miR-93-3p, hsa-miR-1294, hsa-miR-4676-5p, hsa-miR-4458, hsa-miR-6779-5p, hsa-miR-6851-5p, hsa-miR-3133, hsa-miR-374a-5p, hsa-miR-454-3p, hsa-miR-30c-2-3p,
hsa-miR-3194-5p, hsa-miR-6083, hsa-miR-4537, hsa-miR-219b-3p, hsa-miR-4524b-5p, hsa-miR-365b-5p, hsa-miR-140-5p, hsa-miR-2116-3p, hsa-miR-1224-3p, hsa-miR-1976, hsa-miR-548b-5p, hsa-miR-4276, hsa-miR-625-3p, hsa-miR-4472, hsa-miR-548ak, hsa-miR-98-5p, hsa-miR-30a-3p, hsa-miR-3182, hsa-miR-1301-3p, hsa-miR-222-3p, hsa-miR-1249-3p, hsa-miR-219a-1-3p, hsa-miR-6763-5p, hsa-miR-6732-5p, hsa-miR-27b-3p,
hsa-miR-149-5p, hsa-miR-33b-5p, hsa-miR-517-5p, hsa-miR-580-3p, hsa-miR-6785-5p, hsa-miR-7152-5p, hsa-miR-4722-3p, hsa-miR-187-5p, hsa-miR-96-3p, hsa-miR-4481, hsa-miR-4786-5p, hsa-let-7e-5p, hsa-miR-498-5p, hsa-miR-4757-5p, hsa-miR-106a-5p, hsa-miR-30b-3p, hsa-miR-2278, hsa-miR-1208, hsa-miR-1245a, hsa-miR-106b-5p, hsa-miR-4641, hsa-miR-891a-3p, hsa-miR-4789-3p, hsa-miR-25-3p, hsa-miR-23b-3p,
hsa-miR-6747-3p, hsa-miR-555, hsa-miR-524-5p, hsa-miR-33a-3p, hsa-miR-5696, hsa-miR-4639-3p, hsa-miR-301a-3p, hsa-miR-4524a-5p, hsa-miR-125a-3p, hsa-miR-365a-3p, hsa-miR-520f-5p, hsa-miR-6788-5p, hsa-miR-559, hsa-miR-10b-3p, hsa-miR-520e-3p, hsa-miR-202-3p, hsa-miR-6745, hsa-miR-1251-5p, hsa-miR-8053, hsa-miR-17-5p, hsa-miR-30c-1-3p, hsa-miR-466, hsa-miR-574-3p, hsa-miR-648, hsa-miR-6811-3p,
hsa-miR-4284, hsa-miR-1288-5p, hsa-miR-5698, hsa-miR-6794-5p, hsa-miR-6748-5p, hsa-miR-6869-5p, hsa-miR-6819-5p, hsa-miR-1295b-3p, hsa-miR-3175, hsa-miR-6760-5p, hsa-miR-4744, hsa-miR-545-3p, hsa-miR-125b-5p, hsa-miR-455-3p, hsa-miR-548as-5p, hsa-miR-6832-5p, hsa-miR-130b-5p, hsa-miR-1250-3p, hsa-miR-548i, hsa-miR-6760-3p, hsa-miR-8052, hsa-miR-4330, hsa-miR-135b-5p, hsa-miR-216a-5p, hsa-miR-7109-5p,
hsa-miR-4433b-3p, hsa-miR-3160-3p, hsa-miR-3143, hsa-miR-6755-5p, hsa-miR-6717-5p, hsa-miR-548c-5p, hsa-miR-5692b, hsa-miR-3074-5p, hsa-miR-6769b-3p, hsa-miR-6747-5p, hsa-miR-5680, hsa-miR-7846-3p, hsa-miR-1301-5p, hsa-miR-636, hsa-miR-7-5p, hsa-miR-5700, hsa-miR-34c-3p, hsa-miR-491-5p, hsa-miR-935, hsa-miR-99b-3p, hsa-miR-373-3p, hsa-miR-571, hsa-miR-519a-3p, hsa-miR-5692a, hsa-miR-7156-3p,
hsa-miR-365a-5p, hsa-miR-4797-3p, hsa-miR-548a-5p, hsa-miR-503-5p, hsa-miR-548au-5p, hsa-miR-526b-3p, hsa-miR-4465, hsa-miR-4801, hsa-miR-1225-3p, hsa-miR-6783-3p, hsa-miR-1243, hsa-miR-4687-5p, hsa-miR-6885-5p, hsa-miR-942-5p, hsa-miR-504-3p, hsa-miR-1910-3p, hsa-miR-4740-3p, hsa-miR-5197-3p, hsa-miR-34a-5p, hsa-miR-1304-3p, hsa-miR-377-5p, hsa-miR-33a-5p, hsa-miR-548ae-5p, hsa-miR-1293, hsa-miR-3163,
hsa-miR-8084, hsa-miR-608, hsa-miR-4766-5p, hsa-miR-4430, hsa-miR-4668-5p, hsa-miR-186-5p, hsa-miR-3173-3p, hsa-miR-4452, hsa-miR-6134, hsa-miR-20a-5p, hsa-miR-4635, hsa-miR-27a-3p, hsa-miR-6808-5p, hsa-miR-944, hsa-miR-5193, hsa-miR-548am-5p, hsa-miR-1249-5p, hsa-miR-607, hsa-miR-151a-3p, hsa-miR-106a-3p, hsa-miR-6513-5p, hsa-miR-506-3p, hsa-miR-6841-5p, hsa-miR-6737-5p, hsa-miR-5703,
hsa-miR-548v, hsa-miR-3150a-3p, hsa-miR-504-5p, hsa-miR-940, hsa-miR-410-3p, hsa-miR-4765, hsa-miR-4433b-5p, hsa-miR-3940-3p, hsa-miR-107, hsa-miR-548l, hsa-miR-6840-3p, hsa-miR-302a-5p, hsa-miR-1273h-5p, hsa-miR-548aq-5p, hsa-miR-7847-3p, hsa-miR-642a-3p, hsa-miR-548e-5p, hsa-miR-4483, hsa-miR-1343-5p, hsa-miR-664b-3p, hsa-miR-4802-3p, hsa-miR-5583-3p, hsa-miR-20b-5p, hsa-miR-2682-5p, hsa-miR-218-5p,
hsa-miR-6875-5p, hsa-miR-425-3p, hsa-miR-6883-5p, hsa-miR-6765-5p, hsa-miR-183-5p, hsa-miR-3202, hsa-miR-875-5p, hsa-miR-6835-5p, hsa-miR-4510, hsa-miR-7977, hsa-miR-6887-5p, hsa-miR-548w, hsa-miR-4643, hsa-miR-5580-3p, hsa-miR-6875-3p, hsa-miR-153-5p, hsa-miR-1252-3p, hsa-miR-1297, hsa-miR-6838-5p, hsa-miR-374b-5p, hsa-miR-4651, hsa-miR-939-5p, hsa-miR-6756-5p, hsa-miR-149-3p, hsa-miR-548au-3p,
hsa-miR-802, hsa-miR-599, hsa-miR-6893-5p, hsa-miR-4753-5p, hsa-miR-6512-5p, hsa-miR-574-5p, hsa-miR-6855-5p, hsa-miR-6502-5p, hsa-miR-548y, hsa-miR-601, hsa-miR-3689b-3p, hsa-miR-548o-5p, hsa-miR-6833-3p, hsa-miR-6799-5p, hsa-miR-23a-5p, hsa-miR-1226-5p, hsa-miR-628-5p, hsa-miR-383-5p, hsa-miR-4723-3p, hsa-miR-497-5p, hsa-miR-429, hsa-miR-6858-3p, hsa-miR-628-3p, hsa-miR-4633-5p, hsa-miR-548e-3p,
hsa-miR-325, hsa-miR-6795-5p, hsa-miR-1305, hsa-miR-372-3p, hsa-miR-122-5p, hsa-miR-4517, hsa-miR-193b-3p, hsa-miR-4746-3p, hsa-miR-769-5p, hsa-miR-4781-3p, hsa-miR-8079, hsa-miR-1253, hsa-miR-3149, hsa-miR-181b-5p, hsa-miR-6780a-5p, hsa-miR-4745-5p, hsa-miR-570-3p, hsa-miR-3120-3p, hsa-miR-1247-3p, hsa-miR-30c-5p, hsa-miR-3199, hsa-miR-301b-3p, hsa-miR-7976, hsa-miR-3652, hsa-miR-6794-3p,
hsa-miR-548f-3p, hsa-miR-1827, hsa-miR-194-5p, hsa-miR-3689c, hsa-miR-501-5p, hsa-miR-939-3p, hsa-miR-3126-5p, hsa-miR-150-5p, hsa-miR-6516-5p, hsa-miR-625-5p, hsa-miR-922, hsa-miR-6512-3p, hsa-miR-548ab, hsa-miR-6778-3p, hsa-miR-10a-5p, hsa-miR-6499-3p, hsa-miR-6890-3p, hsa-miR-1261, hsa-miR-548ay-5p, hsa-miR-646, hsa-miR-6885-3p, hsa-miR-6771-5p, hsa-miR-4728-5p, hsa-miR-182-5p, hsa-miR-543,
hsa-miR-4307, hsa-miR-4447, hsa-miR-1468-5p, hsa-let-7a-5p, hsa-miR-342-5p, hsa-miR-1206, hsa-miR-4731-3p, hsa-miR-4266, hsa-miR-548h-5p, hsa-miR-6796-3p, hsa-miR-651-5p, hsa-miR-6890-5p, hsa-miR-345-3p, hsa-miR-4328, hsa-miR-100-5p, hsa-miR-3925-5p, hsa-miR-1264, hsa-miR-155-5p, hsa-miR-6878-5p, hsa-miR-4646-3p, hsa-miR-4716-3p, hsa-miR-6086, hsa-miR-298, hsa-miR-3170, hsa-miR-3614-5p,
hsa-miR-331-3p, hsa-miR-520b-3p, hsa-miR-6867-5p, hsa-miR-668-3p, hsa-miR-135a-5p, hsa-miR-134-5p, hsa-miR-1238-5p, hsa-miR-486-3p, hsa-miR-615-3p, hsa-miR-3148, hsa-miR-92a-2-5p, hsa-miR-4717-3p, hsa-miR-6507-3p, hsa-miR-564, hsa-miR-4703-3p, hsa-miR-5683, hsa-miR-363-5p, hsa-miR-8054, hsa-miR-500a-5p, hsa-miR-452-3p, hsa-miR-584-5p, hsa-miR-660-3p, hsa-miR-4773, hsa-miR-4463, hsa-miR-302c-3p,
hsa-miR-548bb-5p, hsa-let-7i-5p, hsa-miR-146b-5p, hsa-miR-5681b, hsa-miR-200c-3p, hsa-miR-451a, hsa-miR-3121-5p, hsa-miR-6514-3p, hsa-miR-3671, hsa-miR-4698, hsa-miR-1343-3p, hsa-let-7c-5p, hsa-miR-520c-3p, hsa-miR-26a-5p, hsa-miR-3179, hsa-miR-4695-5p, hsa-miR-5582-3p, hsa-miR-6769a-5p, hsa-miR-4680-3p, hsa-miR-9-5p, hsa-miR-3122, hsa-miR-34b-5p, hsa-miR-302f, hsa-miR-6746-5p, hsa-miR-4710,
hsa-miR-335-3p, hsa-miR-195-5p, hsa-miR-6729-3p, hsa-miR-548j-5p, hsa-miR-125a-5p, hsa-miR-3135b, hsa-miR-548ap-5p, hsa-miR-7703, hsa-miR-31-5p, hsa-miR-6805-5p, hsa-miR-129-5p, hsa-miR-190a-3p, hsa-miR-324-3p, hsa-miR-548k, hsa-miR-7109-3p, hsa-miR-3914, hsa-miR-7-2-3p, hsa-miR-6880-5p, hsa-miR-26b-5p, hsa-miR-6129, hsa-miR-205-5p, hsa-miR-4500, hsa-miR-5692c, hsa-miR-532-3p, hsa-miR-200b-3p,
hsa-miR-6825-5p, hsa-miR-103a-3p, hsa-miR-4793-3p, hsa-miR-519d-3p, hsa-miR-5047, hsa-miR-4713-5p, hsa-miR-4420, hsa-miR-3613-3p, hsa-miR-450a-1-3p, hsa-miR-520d-3p, hsa-miR-128-3p, hsa-miR-1233-3p, hsa-miR-642b-3p, hsa-miR-6766-5p, hsa-miR-532-5p, hsa-miR-181b-2-3p, hsa-miR-4762-5p, hsa-miR-101-3p, hsa-miR-411-5p, hsa-miR-4476, hsa-miR-4278, hsa-miR-143-3p, hsa-miR-199a-5p, hsa-miR-4428, hsa-miR-6133,
hsa-miR-129-1-3p, hsa-miR-548c-3p, hsa-miR-6727-3p, hsa-miR-302a-3p, hsa-miR-887-5p, hsa-miR-4279, hsa-miR-4779, hsa-miR-5190, hsa-miR-8065, hsa-miR-4768-5p, hsa-miR-4799-5p, hsa-miR-148a-3p, hsa-miR-6726-3p, hsa-miR-4709-3p, hsa-miR-558, hsa-miR-582-5p, hsa-let-7b-5p, hsa-miR-3689a-3p, hsa-miR-377-3p, hsa-miR-4295, hsa-miR-23b-5p, hsa-miR-203a-3p, hsa-miR-4664-5p, hsa-miR-4777-3p, hsa-miR-7106-5p,
hsa-miR-4311, hsa-miR-6516-3p, hsa-miR-6744-3p, hsa-miR-595, hsa-miR-5693, hsa-miR-5586-3p, hsa-miR-892b, hsa-miR-15b-5p, hsa-miR-1304-5p, hsa-miR-181d-5p, hsa-miR-4684-5p, hsa-miR-130b-3p, hsa-miR-3689d, hsa-miR-99a-3p, hsa-let-7f-5p, hsa-miR-8063, hsa-miR-4264, hsa-miR-93-5p, hsa-miR-3913-5p, hsa-miR-15a-5p, hsa-miR-633, hsa-let-7d-5p, hsa-miR-129-2-3p, hsa-miR-6779-3p, hsa-miR-320a-3p,
hsa-miR-6807-5p, hsa-miR-548a-3p, hsa-miR-520a-3p, hsa-miR-365b-3p, hsa-miR-4758-5p, hsa-miR-658, hsa-miR-1296-3p, hsa-miR-449c-5p, hsa-miR-1287-3p, hsa-miR-6769b-5p, hsa-miR-424-5p, hsa-let-7g-5p, hsa-miR-548av-5p, hsa-miR-3074-3p, hsa-miR-579-3p, hsa-miR-6852-5p, hsa-miR-431-5p, hsa-miR-302c-5p, hsa-miR-3674, hsa-miR-2681-5p, hsa-miR-4487, hsa-miR-5589-3p, hsa-miR-6818-5p, hsa-miR-6720-5p, hsa-miR-548az-3p,
hsa-miR-24-3p, hsa-miR-130a-3p, hsa-miR-4434, hsa-miR-335-5p, hsa-miR-92a-3p, hsa-miR-6819-3p, hsa-miR-302d-3p, hsa-miR-520d-5p, hsa-miR-124-3p, hsa-miR-5094, hsa-miR-181b-3p, hsa-miR-143-5p, hsa-miR-6797-5p, hsa-miR-6130, hsa-miR-302e, hsa-miR-137-3p, hsa-miR-423-5p, hsa-miR-548ad-5p, hsa-miR-369-3p, hsa-miR-224-5p
